microRNA set: abdominal aortic aneurysm
Species: Mus musculus
Database: miEAA, MNDR mature

microRNAs (1):
mmu-miR-24-3p
